Organism: Homo sapiens
Source: MSigDB 2026.2.Hs, GO biological process

Members (50):
ABRAXAS2, AIFM1, ATP5IF1, CAMK2A, CASP9, CASR, CAV3, CIB1, CPEB4, CSF1, CSF1R, CX3CL1, CX3CR1, EEF2, EEF2K, EGR1, GPR151, GPR31, GPR35, HYOU1, ITGAM, MAP2K3, MEF2C, MIR195, MLYCD,
MYB, NDNF, NFE2L2, NOL3, NPPC, P2RX2, P2RX4, P2RX7, PER2, PIK3CB, PINK1, POPDC1, PPIF, PRNP, REST, RNLS, ROCK2, SLC26A5, SLC8A2, SOS1, SQSTM1, STAT3, STUB1, TIGAR, TREM2

Gene set: GOBP_RESPONSE_TO_ISCHEMIA
response to ischemia
Exact source: GO:0002931
